microRNA family: miR-199-5p (seed CCAGUGU)
Species: Homo sapiens
Database: TargetScanHuman 8.0
Description: Members: hsa-miR-199a-5p CCCAGUGUUCAGACUACCUGUUC; hsa-miR-199b-5p CCCAGUGUUUAGACUAUCUGUUC
Method: default predictions from seed matches in 3' UTRs; a lower score predicts stronger repression

Cumulative weighted context++ score -0.4 or lower (128):
- ABCC1 (ATP binding cassette subfamily C member 1 (ABCC1 blood group))
- ABHD17C (abhydrolase domain containing 17C, depalmitoylase)
- ACP4 (acid phosphatase 4)
- AKAP1 (A-kinase anchoring protein 1)
- ALS2 (alsin Rho guanine nucleotide exchange factor ALS2)
- ANGEL2 (angel homolog 2)
- AP1G1 (adaptor related protein complex 1 subunit gamma 1)
- ARF6 (ARF GTPase 6)
- ARHGAP12 (Rho GTPase activating protein 12)
- ARHGAP21 (Rho GTPase activating protein 21)
- ASRGL1 (asparaginase and isoaspartyl peptidase 1)
- B3GNT1
- BAAT (bile acid-CoA:amino acid N-acyltransferase)
- BCAM (basal cell adhesion molecule (Lutheran blood group))
- BICC1 (BicC family RNA binding protein 1)
- C1GALT1 (core 1 synthase, glycoprotein-N-acetylgalactosamine 3-beta-galactosyltransferase 1)
- CACNB2 (calcium voltage-gated channel auxiliary subunit beta 2)
- CACUL1 (CDK2 associated cullin domain 1)
- CCDC120 (coiled-coil domain containing 120)
- CCDC43 (coiled-coil domain containing 43)
- CCNJ (cyclin J)
- CCNL1 (cyclin L1)
- CDCA7L (cell division cycle associated 7 like)
- CDKN2AIP (CDKN2A interacting protein)
- CELSR1 (cadherin EGF LAG seven-pass G-type receptor 1)
- CLTC (clathrin heavy chain)
- CRYBG3 (crystallin beta-gamma domain containing 3)
- CSGALNACT1 (chondroitin sulfate N-acetylgalactosaminyltransferase 1)
- DDR1 (discoidin domain receptor tyrosine kinase 1)
- DPP8 (dipeptidyl peptidase 8)
- ECE1 (endothelin converting enzyme 1)
- EPB41L1 (erythrocyte membrane protein band 4.1 like 1)
- EVX2 (even-skipped homeobox 2)
- FAM107B (family with sequence similarity 107 member B)
- FAM222B (family with sequence similarity 222 member B)
- FLRT3 (fibronectin leucine rich transmembrane protein 3)
- FP15737
- FZD4 (frizzled class receptor 4)
- FZD6 (frizzled class receptor 6)
- GCNT2 (glucosaminyl (N-acetyl) transferase 2 (I blood group))
- GJA5 (gap junction protein alpha 5)
- GNG5 (G protein subunit gamma 5)
- GPHRA (golgi pH regulator A)
- GPHRB (golgi pH regulator B)
- GPR63 (G protein-coupled receptor 63)
- GPRC5A (G protein-coupled receptor class C group 5 member A)
- GRB10 (growth factor receptor bound protein 10)
- GRIP1 (glutamate receptor interacting protein 1)
- HAPLN1 (hyaluronan and proteoglycan link protein 1)
- HMCN1 (hemicentin 1)
- HSPA5 (heat shock protein family A (Hsp70) member 5)
- IL23R (interleukin 23 receptor)
- IPO8 (importin 8)
- KCND3 (potassium voltage-gated channel subfamily D member 3)
- LCOR (ligand dependent nuclear receptor corepressor)
- LIN7C (lin-7 cell polarity scaffold C)
- LYSMD3 (LysM domain containing 3)
- MAB21L1 (mab-21 like 1)
- MAGT1 (magnesium transporter 1)
- MAP3K11 (mitogen-activated protein kinase kinase kinase 11)
- MARCHF8 (membrane associated ring-CH-type finger 8)
- METTL21A (methyltransferase 21A, HSPA lysine)
- MGAT4B (alpha-1,3-mannosyl-glycoprotein 4-beta-N-acetylglucosaminyltransferase B)
- MICAL3 (microtubule associated monooxygenase, calponin and LIM domain containing 3)
- MINDY3 (MINDY lysine 48 deubiquitinase 3)
- MYEF2 (myelin expression factor 2)
- MYRF (myelin regulatory factor)
- NAA40 (N-alpha-acetyltransferase 40, NatD catalytic subunit)
- NECTIN2 (nectin cell adhesion molecule 2)
- NINL (ninein like)
- NSG1 (neuronal vesicle trafficking associated 1)
- NTNG1 (netrin G1)
- P3H2 (prolyl 3-hydroxylase 2)
- PDPN (podoplanin)
- PODXL (podocalyxin like)
- PPARGC1A (PPARG coactivator 1 alpha)
- PPP1R2 (protein phosphatase 1 regulatory inhibitor subunit 2)
- PPP1R9A (protein phosphatase 1 regulatory subunit 9A)
- RAB9B (RAB9B, member RAS oncogene family)
- RAD23B (RAD23 nucleotide excision repair protein B)
- RALGAPA1 (Ral GTPase activating protein catalytic subunit alpha 1)
- RASSF2 (Ras association domain family member 2)
- RBM47 (RNA binding motif protein 47)
- RGMA (repulsive guidance molecule BMP co-receptor a)
- RP11-122A3.2
- RP11-1396O13.13
- SACS (sacsin molecular chaperone)
- SARAF (store-operated calcium entry associated regulatory factor)
- SHOC2 (SHOC2 leucine rich repeat scaffold protein)
- SLC24A3 (solute carrier family 24 member 3)
- SLC25A23 (solute carrier family 25 member 23)
- SNAI1 (snail family transcriptional repressor 1)
- SOS2 (SOS Ras/Rho guanine nucleotide exchange factor 2)
- SRRM1 (serine and arginine repetitive matrix 1)
- SULF1 (sulfatase 1)
- SUN1 (Sad1 and UNC84 domain containing 1)
- TAF9B (TATA-box binding protein associated factor 9b)
- TGFB2 (transforming growth factor beta 2)
- TSPAN6 (tetraspanin 6)
- TST (thiosulfate sulfurtransferase)
- UBL3 (ubiquitin like 3)
- UNG (uracil DNA glycosylase)
- VPS26A (VPS26 retromer complex component A)
- WNT2 (Wnt family member 2)
- ZBTB42 (zinc finger and BTB domain containing 42)
- ZFP2 (ZFP2 zinc finger protein)
- ZFYVE27 (zinc finger FYVE-type containing 27)
- ZIK1 (zinc finger protein interacting with K protein 1)
- ZNF225 (zinc finger protein 225)
- ZNF23 (zinc finger protein 23)
- ZNF233 (zinc finger protein 233)
- ZNF256 (zinc finger protein 256)
- ZNF329 (zinc finger protein 329)
- ZNF439 (zinc finger protein 439)
- ZNF528 (zinc finger protein 528)
- ZNF544 (zinc finger protein 544)
- ZNF547 (zinc finger protein 547)
- ZNF561 (zinc finger protein 561)
- ZNF579 (zinc finger protein 579)
- ZNF584 (zinc finger protein 584)
- ZNF625 (zinc finger protein 625)
- ZNF627 (zinc finger protein 627)
- ZNF709 (zinc finger protein 709)
- ZNF772 (zinc finger protein 772)
- ZNF776 (zinc finger protein 776)
- ZNF788P (zinc finger family member 788, pseudogene)
- ZNF791 (zinc finger protein 791)
- ZNF846 (zinc finger protein 846)

Score from -0.4 to -0.2 (226):
NCSTN RASSF3 VGLL2 UBE2Q1 SAT1 MARCHF7 KIAA0753 DNAJB5 RAB27B ZBTB18 CREBRF ZCCHC2 GOSR1 FAM234A BCAP29 BEND3 TRMT1L HSPBAP1 UBAP1 RGS17 DUSP14 UHMK1 ERLIN1 PKN2 EMC10
NPAS2 EMC7 CCDC88C EHD4 SORCS3 SULT4A1 ETS1 MINPP1 RLIM FOXC2 APPBP2 E2F6 PREPL TIGD5 SNX6 SIRT1 TBC1D8 KLHL23 FIGN PXN ACTG1 EXOC8 NAB2 TMED8 BROX
MN1 DENND2C PARP12 ZMAT2 TOX3 CELF2 FER KYAT3 ZNF667 WDTC1 ADD3 TMEM135 PPP4R1L FAM169A HLF NLRC3 MCFD2 MAP4K3 RAB21 CDKN1B ZSCAN29 TMEM63B RORB GSK3B MATN2
TRAF3 TAOK1 PAX3 TMEM215 CLK2 BLTP1 ATP13A2 BTRC SLC35E1 TM9SF3 DDI2 OSR1 PHACTR4 RNF11 TTC9 UBE2G1 ZNF784 PDE4D RBBP4 CYLC2 DYRK1A TSPAN3 ZBTB37 PLXNA2 TRPM4
TET2 ATXN7 WDR44 PMP22 RBM23 CAPRIN1 SLC24A4 RTN4RL2 SLF2 ZNF594 PLXNC1 WIPI2 JUNB FXR1 ZNF24 EIF5B CLCN3 XYLT1 SRGAP3 FBXO30 ZCCHC4 MIER3 ATG4D PAN3 STAG1
PAXBP1 HOXA7 HGF DRAM1 EPHA7 ZNF286B DENND6A RNF38 GPR180 TAB3 USP37 KPNA4 ATXN7L1 CECR2 CLOCK HSPA12A KLHL29 HIF1A CHCHD4 FBXO33 PI4KA DEPDC1B ITGA8 FUT9 RUNX1T1
FPGS SEMA3F SLC35B3 NECTIN1 ZNF516 TSPAN5 CLIP1 PRPF40A THUMPD3 SLC9A8 SUCO COL5A3 SMARCD1 FSTL4 DDX3Y MARK4 MFSD6 NAALADL2 GPD2 EPB41L3 ZNF618 JPH3 SET NFIL3 BTBD3
UBALD2 FKBP5 RHEB AQP11 CHN2 OTX1 RANBP2 ARHGAP17 MAPRE2 CNN1 SMARCAD1 IKBKB NLK MUC21 LAMC1 APMAP STX4 ZNF654 ANK3 VEGFA KIAA1958 LARP4 STRADB XPOT DERL2
GIT1 KIAA0040 CSDC2 ZNF300 ITGA3 USP27X RFX3 ZNF629 HSPA4 STK4 TBC1D14 ACHE ACVR1B RBPMS PRDM5 CDKN1C SEC24C LARGE1 ACER2 PNPLA6 ZNF641 PPFIBP1 ZNF652 MINK1 TMEM245
GMEB1

Score weaker than -0.2, or not scored (279):
ABCA1, ABCC5, ABTB2, ACVR2A, ACVR2B, ADAMTS5, ADAMTSL3, ADGRA2, AFTPH, AGO1, AGO3, AHSA2P, AIP, AKAP13, AL590483.1, AMN, ANKRD13C, ANKRD52, ARHGAP19, ARHGAP20, ARHGAP29, ARHGEF12, ARHGEF5, ARID2, ARIH2,
ARK2N, ATG14, ATP1A2, ATP2B2, ATXN3, AUTS2, BBOF1, BCL7A, BLCAP, BRD7, BTBD9, BTG1, C15orf61, CA12, CABP7, CAV1, CBL, CBX5, CD276, CDC73, CDH2, CDH8, CEP72, CEP85L, CNOT6,
CNOT6L, COL8A1, CRIM1, CRYBB3, CSNK1D, CSRNP2, CTNNA2, DDX3X, DDX5, DDX6, DEPDC5, DESI1, DLC1, DONSON, DST, E2F3, EIF2B2, ELAPOR2, ERBB4, ETS2, ETV6, EXOSC3, EXTL3, FAM76B, FANCA,
FBXO9, FCHSD1, FSD1, GANAB, GARRE1, GATAD2B, GBP1, GINM1, GRHPR, GRIK3, GRK3, HAS2, HDLBP, HEATR3, HHIP, HIF1AN, HIP1R, HOXB6, HYCC2, INO80D, INTS8, IST1, ITCH, ITGA4, JAG1,
KANK2, KIT, KLF12, KLF9, KLHL3, KLHL6, KPNB1, LASP1, LIMD2, LMAN2, LRP4, M6PR, MAML3, MANEAL, MAP2, MAP3K5, MAPK4, MAPK8, MAX, MBD5, MEF2D, MFHAS1, MGAT3, MICOS10-NBL1, MIOS,
MON1B, MRM3, MRPL22, MRPS25, MRTFB, MTMR3, MYH9, MYO5A, NAA15, NBL1, NCBP3, NCKAP1, NCOA2, NCOR1, NFE2L1, NFYA, NIPAL3, NOTO, NOTUM, NUFIP2, NUP58, ONECUT2, OSTM1, P2RX7, PACRGL,
PAK4, PALS1, PAOX, PARVA, PBRM1, PCDH17, PCYOX1, PDE7A, PHTF2, PLEKHH1, PLXNB1, PLXND1, PNP, POGK, POU3F1, PPL, PPM1B, PPM1L, PPP1R12A, PPP6C, PRDM16, PRR14L, PTGIS, PTPMT1, PTPN9,
PURA, R3HDM1, RAB10, RAD51L3-RFFL, RAD54L2, RANBP10, RANBP3, RB1, RBM24, REEP2, RFESD, RFFL, RGMB, RGP1, RGS10, RIMS1, RIN2, ROCK1, RPS6KA5, RRAGC, RRP15, RSF1, RUBCN, SAR1A, SERPINE1,
SH3PXD2A, SLAMF8, SLC24A2, SLC25A37, SLC35A3, SLC35E4, SLC36A4, SLC46A1, SMARCA4, SMARCE1, SNN, SNTB1, SORL1, SOX4, SOX6, SP1, SP2, SPRED3, SPRYD7, SRL, SRRM4, SRSF1, ST6GAL1, STON2, STOX2,
STRN, SWAP70, SYT14, TANC2, TBL1XR1, TENM2, TENM4, TERF2, TIMM10, TLN1, TMEM123, TMEM178B, TOGARAM2, TRIP4, TSPYL1, TSR2, TXNRD1, UBN2, UBQLN4, ULK3, USF3, USP19, USP31, USP46, WAPL,
WBP11, WDR76, WNK3, WNT7B, YAF2, YIPF2, YIPF6, ZBED4, ZBTB20, ZBTB5, ZBTB8A, ZC2HC1C, ZDHHC21, ZEB1, ZFP91, ZNF148, ZNF226, ZNF394, ZNF415, ZNF480, ZNF512B, ZNF614, ZNF703, ZNF704, ZNF706,
ZNF710, ZNF738, ZNF740, ZSWIM4
